Organism: Mus musculus
Source: Mouse Genome Informatics, Mammalian Phenotype annotations of single-gene genotypes

Genes whose perturbation gives this phenotype (14):
- Arl6 (ADP-ribosylation factor-like 6): Arl6<tm2Vcs>/Arl6<tm2Vcs> PMID:27170093
- B3glct (beta-3-glucosyltransferase): B3glct<tm1b(KOMP)Wtsi>/B3glct<tm1b(KOMP)Wtsi> PMID:31600785; B3glct<tm1.2Nari>/B3glct<tm1.2Nari> PMID:31600785
- Ednra (endothelin receptor type A): Ednra<tm6(Edn1)Hku>/Ednra<+> PMID:19017795
- Fgfr2 (fibroblast growth factor receptor 2): Fgfr2<tm4Lni>/Fgfr2<+> PMID:15316116; Fgfr2<tm3.1Lni>/Fgfr2<tm3.1Lni> PMID:12135917
- Fgfrl1 (fibroblast growth factor receptor-like 1): Fgfrl1<tm1.1Ptew>/Fgfrl1<tm1.1Ptew> PMID:19383940
- Foxc1 (forkhead box C1): Foxc1<ch>/Foxc1<ch>
- Foxc2 (forkhead box C2): Foxc2<tm1Miu>/Foxc2<tm1Miu> PMID:9409679
- Hspg2 (perlecan (heparan sulfate proteoglycan 2)): Hspg2<tm1Ref>/Hspg2<tm1Ref> PMID:10579729
- Lmo4 (LIM domain only 4): Lmo4<tm2Sho>/Lmo4<tm2Sho> PMID:14966286
- Mn1 (Mn1 proto-oncogene, transcriptional regulator): Mn1<tm1Ecz>/Mn1<tm1Ecz> PMID:15870292
- Morc2a (microrchidia 2A): Morc2a<em1(IMPC)Wtsi>/Morc2a<em1(IMPC)Wtsi>
- Nipbl (NIPBL cohesin loading factor): Nipbl<Gt(RRS564)Byg>/Nipbl<+> PMID:19763162
- Phc1 (polyhomeotic 1): Phc1<tm1Os>/Phc1<tm1Os> PMID:16024804
- Psph (phosphoserine phosphatase): Psph<tm1a(EUCOMM)Hmgu>/Psph<tm1a(EUCOMM)Hmgu>

Further genes annotated to more specific terms (84):
Sox11 Bmp7 Ski Pkdcc Ltbp3 Scube1 Ptch1 Dlx2 Rarb Dlx5 Tbx1 Csrnp1 Disp1 Zeb1 Vax1 Cdon Prrx1 Chuk Tiparp Gm5544 Gja1 Ece1 Rpgrip1l Otx2 Chrd
Trps1 Apaf1 Baiap2 Prtg Tmem53 Hmgxb3 Arid5b Tmem107 Gsc Mir140 Schip1 Foxf2 Tgfb2 Adamts3 Gas2l2 Nkx3-2 Ltbp1 Pax9 Eya1 Rarg Nsun2 Far Sh3pxd2a Gli3 Gas1
Nosip Foxn3 Runx2 Sp3 Coro1c Brd2 Memo1 Dlx6 Zfp950 Fgfr1 Ift140 Dhx35 Dyrk2 Tcf7l2 sho Hoxa2 Bnc2 Tnfsf11 Rara Fign Ssr2 Mks1 Irf6 Foxi3 Alx1
Bmper Crkl Smg9 Sim2 Fgfr3 Pdgfra Sgpl1 Gli2 Otx1

Phenotype: abnormal sphenoid bone morphology
any structural anomaly of the irregularly shaped bone of the base of the skull
Identifier: MP:0000104
Parent terms: is a abnormal neurocranium morphology
Child terms with annotated genes: abnormal basisphenoid bone morphology (59); abnormal alisphenoid bone morphology (22); abnormal presphenoid bone morphology (34); abnormal pterygoid process morphology (22); abnormal orbitosphenoid bone morphology (8); abnormal foramen rotundum morphology (1); abnormal cranial foramen ovale morphology (1)
